Organism: Mus musculus
Source: Rat Genome Database disease ontology annotations
Evidence codes: IEP expression pattern; ISO sequence orthology

Genes annotated directly (34):
- Ace (angiotensin I converting enzyme): ISO from CTD PMID:12848919; ISO PMID:20364557
- Ahdc1 (AT hook, DNA binding motif, containing 1): ISO from ClinVar PMID:28492532
- Atp1a2 (ATPase, Na+/K+ transporting, alpha 2 polypeptide): ISO from ClinVar PMID:16538223
- Bdkrb2 (bradykinin receptor, beta 2): ISO PMID:10904024; ISO PMID:12522467 | treatment, ISO PMID:21052031
- Calca (calcitonin/calcitonin-related polypeptide, alpha): treatment, IEP PMID:40206065
- Ccdc39 (coiled-coil domain containing 39): ISO from ClinVar PMID:16199547
- Cdk13 (cyclin dependent kinase 13): ISO from ClinVar PMID:25741868
- Cftr (CF transmembrane conductance regulator): ISO from ClinVar PMID:10228103
- Clasp1 (CLIP associating protein 1): susceptibility, ISO PMID:28084903
- Cpa1 (carboxypeptidase A1, pancreatic): ISO from ClinVar PMID:23955596
- Csf2 (colony stimulating factor 2 (granulocyte-macrophage)): treatment, ISO PMID:9525446
- Cybb (cytochrome b-245, beta polypeptide): ISO from ClinVar PMID:25741868
- Dnah11 (dynein, axonemal, heavy chain 11): ISO from ClinVar PMID:25741868
- Dnajb13 (DnaJ heat shock protein family (Hsp40) member B13): ISO from ClinVar PMID:25741868
- Dock8 (dedicator of cytokinesis 8): ISO from ClinVar PMID:25741868
- Gch1 (GTP cyclohydrolase 1): ISO from ClinVar PMID:25741868
- Gstp1 (glutathione S-transferase, pi 1): ISO PMID:18447907
- Il5 (interleukin 5): treatment, ISO PMID:9525446
- Kng1 (kininogen 1): ISO from CTD PMID:22693178
- Mme (membrane metallo endopeptidase): treatment, ISO PMID:21052031
- Nek1 (NIMA (never in mitosis gene a)-related expressed kinase 1): ISO from ClinVar PMID:25741868
- Ngf (nerve growth factor): treatment, IEP PMID:38224794
- Odad3 (outer dynein arm docking complex subunit 3): ISO from ClinVar PMID:25192045
- Ptger3 (prostaglandin E receptor 3 (subtype EP3)): treatment, ISO PMID:21052031
- Ptgs2 (prostaglandin-endoperoxide synthase 2): ISO PMID:20696045
- Rab27a (RAB27A, member RAS oncogene family): ISO from ClinVar PMID:10835631
- Rfc1 (replication factor C (activator 1) 1): ISO from ClinVar PMID:25741868
- Sftpa1 (surfactant associated protein A1): susceptibility, ISO PMID:17407567
- Tac1 (tachykinin 1): treatment, IEP PMID:40206065
- Tacr2 (tachykinin receptor 2): susceptibility, ISO PMID:19583679
- Tlr2 (toll-like receptor 2): ISO PMID:21426732
- Tnf (tumor necrosis factor): ISO PMID:10325899
- Trpa1 (transient receptor potential cation channel, subfamily A, member 1): ISO from CTD PMID:27545873 | treatment, IEP PMID:34099759; IEP PMID:38224794; IEP PMID:39306207; 1 more
- Trpv1 (transient receptor potential cation channel, subfamily V, member 1): ISO from CTD PMID:27545873 | treatment, IEP PMID:34099759; IEP PMID:38224794; IEP PMID:39306207

Shown not to apply (1):
- Bdkrb2 : no association, ISO PMID:11699055; ISO PMID:19744011

Disease: Cough
A sudden, audible expulsion of air from the lungs through a partially closed glottis, preceded by inhalation. It is a protective response that serves to clear the trachea, bronchi, and/or lungs of irritants and secretions, or to prevent aspiration of foreign materials into the lungs.
Identifier: DOID:9007073
Synonyms: Coughs
Parent terms: is a Respiratory Signs and Symptoms; is a Respiration Disorders
Child terms with annotated genes: cerebellar ataxia, neuropathy, and vestibular areflexia syndrome (1)
